Organism: Homo sapiens
Source: Harmonizome dataset CCLE Cell Line Gene Expression Profiles
Set type: cell line
Association: gene-cell line associations by differential expression of gene across cell lines
Measurement: gene expression by microarray

High expression (229):
MAL, CST6, LEKR1, PGM1, MLYCD, NPFFR2, LPP-AS2, ZNF415, KLK5, METTL5, DOK7, MT1M, ATP1B4, ENGASE, FLJ13224, CRYBA1, CGRRF1, THRB, CCDC89, ZNF91, AJAP1, PCDH19, UBE2E2, DYDC1, ACSBG2,
SPOCK2, RAD21-AS1, JUN, LRRIQ3, TBL1XR1, ZBED8, LINC00330, RAI2, WWC1, SPAG16, MAP1LC3C, LHCGR, C10orf55, PPIG, LOC100271832, FOLR1, LACTB2, CTAGE11P, IAH1, ATP5MG, FTH1, KBTBD3, MMP12, FER1L6-AS1, TMEM126B,
NEBL, TMEM126A, LOC100505609, ZXDA, CHORDC1, PER3, PTPRR, PARD3B, L1CAM, ANAPC11, KCNK15, SMIM20, ACTR10, CLDN9, NDUFB5, IFT80, RPL15, SLIT2-IT1, SYCE1L, MYF6, RNF217-AS1, SELENOF, TMEM185A, CCNC, HSBP1,
PLSCR2, PRAMEF11, ACYP2, CFAP65, KLRF1, INPPL1, NAT1, LSM3, OSBPL9, MTIF3, KCNE1, GORASP2, TPD52L2, LOC285768, LINC00308, STK3, RAPGEF3, PDCD10, MT1F, LOC100505718, OSR2, COG6, LOC400099, RBP7, LRRN1,
PLEKHA7, NOX3, TSPAN6, MRPS15, FCRL4, DDX47, CFAP126, PNLIP, EPS8L2, OR51M1, HIKESHI, ZNF707, CBLN4, EGLN3, BKGD, SNORA71B, ASAP2, PPCS, HTR2C, CSRNP1, ANKRD49, LHFPL3, DNAI4, FAT3, LYRM2,
CCN6, INHBB, COMMD6, KERA, TIAM2, ENPP5, LINC00588, LOC440981, ELF3, ODF2L, LOC100505851, TRMT11, BBLN, AGGF1, KRT82, OR4N4, TLR8-AS1, ULK4, ST6GAL2, LOC100505784, ZFHX4, GARIN4, NPHP3-AS1, NDUFA11, LOC100287896,
ETAA1, OVOL2, NMBR, THOC7, DCLK3, BCORP1, SLC27A6, NR1D2, HMGN3, PDZD11, SPON1, DERA, OR3A3, STAC, LOC100507480, CCDC90B, LEPROT, GNAS-AS1, LINC00474, MIEF2, TM2D1, TAS2R14, DAAM1, TOGARAM1, MUC16,
KPNA4, ALKBH7, ZNF675, ORC3, ZNF7, TMEM125, CWC15, LOC100288911, LINC00320, NRAD1, RPS14, ZXDB, PDE1A, ZNF347, FLG, ANKRD13C-DT, SPATA24, ADAM18, CCDC158, CCNQ, MS4A12, HAT1, TSPAN2, ANAPC15, OR7C2,
ANKRD2, ADAMDEC1, TDRD7, TRAV12-2, YIPF6, PRKAA2, SEPTIN8, TNFSF9, DHRS12, CBR3-AS1, ZNF816, EMC4, PHOSPHO2, NIPSNAP3A, KATNBL1, IRAG1-AS1, UACA, LINC00525, LOC286114, ARHGAP29, CFAP58, LMBRD1, TSTD2, LOC286437, TNNT2,
FNDC8, CETN3, CRB3, ASB17

Low expression (294):
RALGAPB, IARS2, CTSW, CASC3, SRSF9, GRIK4, OR3A1, PLEKHG2, MIA3, UTP25, RBBP5, GCN1, TTYH1, TRRAP, TAF6, ANGEL2, TBX21, TATDN3, CSK, LRWD1, NR2E1, ZAP70, SF3B3, PRKDC, TMEM209,
BMS1, ACY3, BRD7P3, RNF216, COXFA4L2, MDM4, ANKFY1, PPP1R10, GPR146, ATF6B, FCRL3, TNRC18, GPKOW, AARSD1, SIN3A, UCMA, HOATZ, SNHG20, MYBBP1A, SPG21, NTSR1, DHX34, TANGO6, CMTM1, TNPO3,
ABHD2, PLEKHA4, MCM3AP, HMGB4, RBM28, ZC3HC1, HMG20A, AADACL2, BAX, ACOX3, SUPT6H, GK, CTDP1, LMTK2, GNL3L, DHX33, CSNK1G1, NTHL1, SAFB, IPO4, RAB3GAP2, SCN3B, MGC16142, TXLNB, PACC1,
SMURF1, CPNE1, RBM48, RRP15, KRT31, RPAP1, HDAC5, INO80, RTF1, DSTYK, BICRA, EDC3, NCLN, COPG2, UBE2G1, KDM8, PFKFB1, ADPGK, MYL7, FAM168B, CLDN15, VPS33A, GFRA3, CCDC33, ACIN1,
LTA, LIG3, ZSCAN2, TMED2, TAOK2, ZFR, GPR78, PREP, MYH2, CDPF1, ARAF, CRYBB3, CALM3, PRAC2, RBP2, CFAP107, GRIPAP1, NAPSB, POU5F1P3, SCNN1B, MATK, DDX3X, LEPROTL1, B4GALT5, KRIT1,
ZNF74, CHD8, INTS7, CEP57L1, MMRN2, CUL4A, LMNB2, VGF, DHODH, ELK4, NUP50, UBXN8, ZFP57, RRP1B, SLC67A2, DMGDH, MYH7, PHF12, DEDD, ABCE1, ITIH1, FBXL18, THAP4, MAPRE1, NRF1,
LEO1, ACAD8, ARIH1, KCND1, SUPT16H, GABRD, BROX, ACLY, TRIM46, GLTPD2, ZNF526, UQCC1, RFWD3, FGFRL1, EXOSC5, RAB35, SERPINF1, PPP1R15B, TAF1A, WDR97, IFT140, SLX4, ASB2, SND1, FCRL1,
SLC29A4, PCP4, SYMPK, NGDN, CYTH2, UGGT1, KIRREL3-AS3, DROSHA, NOC2L, SPN, ZNF609, CHMP4A, EIF3B, FBXO22, DNAJB13, BLOC1S6, CAMKK2, ZNF646, UPK3A, SNRNP70, CKAP5, ATOH1, TRARG1, TIMM50, RBM19,
RBM10, ZKSCAN2, KIAA0930, PCID2, PLCG1, HSD3B2, GPRC5D, DLL3, MTA2, EPRS1, CTNNA3, LRP2BP, YTHDC2, PSMD11, IDH3A, GABRA3, AHCYL2, XPO7, ATP6V1B2, DIP2A, POLR3D, MLLT3, NR5A2, COL14A1, ILKAP,
OTUD5, PEX1, ANKRD34A, SLC19A1, KRTAP19-3, TSR1, INTS1, BDH2, NKX6-1, AATF, NSL1, CLASP1, PPP5C, SBF1, TTI1, CIDEC, KPTN, C20orf96, TECPR1, APEX1, ANAPC5, GAR1, ZKSCAN1, FAM222B, LINC01554,
KLHL9, MED29, MAPRE3, GDF11, DMAC2, CEP250, RASIP1, KAT6A, RCOR3, CIT, PROX1, GUF1, ZNF174, TM9SF4, GYS1, AP4E1, KREMEN2, SLC41A1, GJA8, ARHGEF1, CENPF, MAD1L1, TRAV25, LYPLAL1, ZNF32-AS3,
GARS1, QPCTL, PITRM1, CDC123, ORC5, MSMB, TIMM17B, PLEKHG5, STAT5B, FBL, SKP2, UBA1, UPF3A, C5orf22, GLI1, MBD4, LIMD2, APOO, DIP2B

Set: JHOS2
A immortal human ovary-derived fibroblast cell line cell that has the characteristics: Ovary serous adenocarcinoma. Said CA125, CA15-3 producing. (Cell Line Ontology, CLO_0051440)
